# steroid Delta-isomerase activity

Organism: Caenorhabditis elegans
Source: Gene Ontology annotations
Aspect: molecular function
Evidence codes: IEA electronic annotation

Catalysis of the reaction: a 3-oxo-delta(5)-steroid = a 3-oxo-delta(4)-steroid.

Genes annotated directly (1):
- hsd-1 (3beta-hydroxysteroid dehydrogenase/Delta(5)-Delta(4) isomerase 1): enables, IEA

Identifier: GO:0004769
Synonyms: steroid D-isomerase activity
Parent terms: is a intramolecular oxidoreductase activity, transposing C=C bonds
